Organism: Homo sapiens
Source: Harmonizome dataset HMDB Metabolites of Enzymes
Set type: metabolite
Association: protein-metabolite associations by manual literature curation
Measurement: association by literature curation

Genes (34):
APOA1, APOA4, APOA5, APOB, APOC3, APOE, CD36, CEL, CES1, CETP, CPT1A, CPT1B, CPT2, DGAT1, DGAT2, LIPA, LIPC, LIPE, LIPF, LIPG, LPL, MGLL, MOGAT1, MOGAT2, MOGAT3,
MTTP, P4HB, PLB1, PNLIP, PNLIPRP1, PNLIPRP2, PNPLA3, PNPLA4, SLC27A1

Gene set: TG(20:2n6/14:0/22:4(7Z,10Z,13Z,16Z))
Link: http://www.hmdb.ca/metabolites/HMDB53268
